NEK8 (NIMA related kinase 8)
Homo sapiens, KEA3, PhosphoNetworks.rawKSI library

Content: substrates found on protein microarrays (PhosphoNetworks)

Substrates (95):
- ACAP2 (ArfGAP with coiled-coil, ankyrin repeat and PH domains 2)
- ALDOC (aldolase, fructose-bisphosphate C)
- ANKS1A (ankyrin repeat and sterile alpha motif domain containing 1A)
- ASAP3 (ArfGAP with SH3 domain, ankyrin repeat and PH domain 3)
- ATF6 (activating transcription factor 6)
- BMX (BMX non-receptor tyrosine kinase)
- CCDC25 (coiled-coil domain containing 25)
- CCM2 (CCM2 scaffold protein)
- CDC25A (cell division cycle 25A)
- CDK9 (cyclin dependent kinase 9)
- CHEK2 (checkpoint kinase 2)
- CHGB (chromogranin B)
- CLK1 (CDC like kinase 1)
- CRIP2 (cysteine rich protein 2)
- CSDE1 (cold shock domain containing E1)
- CSRP1 (cysteine and glycine rich protein 1)
- CSRP3 (cysteine and glycine rich protein 3)
- CSTF2T (cleavage stimulation factor subunit 2 tau variant)
- CTTN (cortactin)
- DGCR8 (DGCR8 microprocessor complex subunit)
- EIF4A3 (eukaryotic translation initiation factor 4A3)
- EIF4B (eukaryotic translation initiation factor 4B)
- EIF4H (eukaryotic translation initiation factor 4H)
- ENO1 (enolase 1)
- EP400 (E1A binding protein p400)
- ETF1 (eukaryotic translation termination factor 1)
- ETS1 (ETS proto-oncogene 1, transcription factor)
- EXOSC7 (exosome component 7)
- FOXN3 (forkhead box N3)
- GPBP1L1 (GC-rich promoter binding protein 1 like 1)
- HCLS1 (hematopoietic cell-specific Lyn substrate 1)
- HDAC8 (histone deacetylase 8)
- HPCA (hippocalcin)
- IRF3 (interferon regulatory factor 3)
- KHDC4 (KH domain containing 4, pre-mRNA splicing factor)
- KLHL25 (kelch like family member 25)
- LAS1L (LAS1 like ribosome biogenesis factor)
- LIG1 (DNA ligase 1)
- LUZP1 (leucine zipper protein 1)
- LZTFL1 (leucine zipper transcription factor like 1)
- MAGEA12 (MAGE family member A12)
- MATR3 (matrin 3)
- MBNL3 (muscleblind like splicing regulator 3)
- MDM4 (MDM4 regulator of p53)
- MEIS2 (Meis homeobox 2)
- MLX (MAX dimerization protein MLX)
- MXD1 (MAX dimerization protein 1)
- NACC2 (NACC family member 2)
- NCBP2 (nuclear cap binding protein subunit 2)
- NFATC4 (nuclear factor of activated T cells 4)
- NOC2L (NOC2 like nucleolar associated transcriptional repressor)
- PAGE4 (PAGE family member 4)
- PBX2 (PBX homeobox 2)
- PDS5A (PDS5 cohesin associated factor A)
- PHAX (phosphorylated adaptor for RNA export)
- PHLDA2 (pleckstrin homology like domain family A member 2)
- POGK (pogo transposable element derived with KRAB domain)
- POLD4 (DNA polymerase delta 4, accessory subunit)
- POP7 (POP7 ribonuclease P/MRP subunit)
- PPP1R13L (protein phosphatase 1 regulatory subunit 13 like)
- PPP2R1A (protein phosphatase 2 scaffold subunit Aalpha)
- PPP2R1B (protein phosphatase 2 scaffold subunit Abeta)
- PRDM1 (PR/SET domain 1)
- PRKACA (protein kinase cAMP-activated catalytic subunit alpha)
- RAD23B (RAD23 nucleotide excision repair protein B)
- RBM17 (RNA binding motif protein 17)
- RBM46 (RNA binding motif protein 46)
- RIPK3 (receptor interacting serine/threonine kinase 3)
- RXRG (retinoid X receptor gamma)
- SFMBT1 (Scm like with four mbt domains 1)
- SMAD3 (SMAD family member 3)
- SMYD5 (SMYD family member 5)
- SNUPN (snurportin 1)
- SSBP4 (single stranded DNA binding protein 4)
- SSX2 (SSX family member 2)
- TCEAL6 (transcription elongation factor A like 6)
- TERF2IP (TERF2 interacting protein)
- TFAM (transcription factor A, mitochondrial)
- TFPT (TCF3 fusion partner)
- TRIP10 (thyroid hormone receptor interactor 10)
- TSC22D4 (TSC22 domain family member 4)
- UBXN1 (UBX domain protein 1)
- UHMK1 (U2AF homology motif kinase 1)
- VPS39 (VPS39 subunit of HOPS complex)
- XRCC4 (X-ray repair cross complementing 4)
- ZBTB18 (zinc finger and BTB domain containing 18)
- ZBTB44 (zinc finger and BTB domain containing 44)
- ZC3H7A (zinc finger CCCH-type containing 7A)
- ZCCHC8 (zinc finger CCHC-type containing 8)
- ZDHHC11 (zDHHC palmitoyltransferase 11)
- ZHX1 (zinc fingers and homeoboxes 1)
- ZMYM3 (zinc finger MYM-type containing 3)
- ZNF428 (zinc finger protein 428)
- ZNF597 (zinc finger protein 597)
- ZSCAN21 (zinc finger and SCAN domain containing 21)
